Organism: Gallus gallus
Source: Gene Ontology annotations
Aspect: molecular function
Evidence codes: ISS sequence or structural similarity

Genes annotated directly (1):
- MPPE1 (metallophosphoesterase 1): enables, ISS

GO term: GPI-mannose ethanolamine phosphate phosphodiesterase activity
A phosphoric diester hydrolase activity that removes the ethanolamine phosphate from mannose 2 of a GPI anchor.
Identifier: GO:0062050
Parent terms: is a phosphoric diester hydrolase activity
